Organism: Homo sapiens
Source: ChEA3 tissue library, colon
Content: genes co-expressed with the factor in samples of this tissue

Co-expressed genes (300):
SCRT1, SOX3, PHF21B, CACNG7, CELF3, DCX, FNDC5, NKAIN1, FAM181A, SEMA5B, GDF3, SLC32A1, RP11-216N14.5, TRAPPC13P1, HES5, FGFBP3, NHLH1, PLPPR3, TUBA1A, GPC2, GDAP1L1, MEGF10, TUBB2B, DPYSL4, IGLON5,
RHBDL3, UNCX, CRMP1, STMN4, BTBD17, ELAVL3, NSG2, NEUROD4, TTYH1, DPYSL5, SPSB4, PAX7, ADGRA1, VANGL2, IRX1, CAMKV, IGFBPL1, PAX3, MAP6, IGDCC3, RCOR2, GNG3, TMSB15A, CNTN2, LRRC4B,
NCAN, NKAIN4, ROBO3, TAGLN3, CELSR2, P2RX3, MAGEL2, SLC6A5, CRB2, TMEM196, CRABP1, PDZD4, LBX1, FABP7, GSX2, GPR50, CCDC184, TMEM151B, DCC, CNTFR, STMN2, ZIC4, SEPTIN3, LAMP5, NEUROG1,
PTPRZ1, CHRNA4, PAX6, WNT7A, SLIT1, INA, PTF1A, ACTL6B, ZIC3, ST8SIA2, SLC17A6, MSI1, APLP1, KIF5C, PCBP4, SDK2, SYT4, NEUROG2, ARK2C, BSN, GPR173, APC2, CRYGC, GAP43, MAGED4B,
LRRN1, TKTL1, KIF1A, SYT2, PCDH8, MAP2, CRYGFP, RFX4, CRYGEP, WNT7B, HOXC10, KIF5A, NCAM1, SLC7A3, ATP1A3, CRYGD, POU3F3, NUDT10, SLITRK1, SCUBE2, CCDC140, SOX1, MGAT5B, GAD2, PIANP,
NACAD, HOXB1, BEX1, FBLL1, PLP1, ASTN1, MEX3A, DLL3, SBK1, CTNND2, PPP1R17, ARHGAP33, ZIC1, ELAVL4, FIMP1, MYT1, GRIA2, MLLT11, SALL2, ZNF423, EFNB3, NES, NHLH2, RAB6B, POU3F2,
RND2, CERS1, C6orf118, GPM6B, RGMA, POU4F1, RGS8, CENPVL1, RP11-141O19.1, FAM131B, STOX2, SALL1, BRSK1, LHX5, MAGED4, SOX2, SYT11, IRX3, DBX2, DISP3, FAM219A, LRRC55, RIMS3, TFAP2B, DNER,
KCNC1, CCDC160, TMEM185AP1, FEZ1, ZDHHC22, PNMA8A, HDAC6, GDI1, DRD2, TAFA5, TLCD3B, RAB3C, XKR7, LLGL1, PRR36, PAK3, AFF2, SHISA7, CADM4, KLHDC8A, ANOS1, TUBB3, CACNG4, MEIS3, OTP,
MSANTD3-TMEFF1, CNIH2, RP11-546B8.6, BRSK2, NUDT11, EPHB1, ASIC4, EFS, PJA1, SRRM4, NLGN3, ENO2, EPHA3, CTSLP4, KRTAP21-1, CSPG5, WASF3, LL0XNC01-240C2.1, DLG4, NREP, LINGO1, GAL3ST3, RP3-403A15.5, NAP1L3, SMOC1,
MAPK8IP2, GAREM2, MAGED1, HS6ST1, FZD10, TUBB4A, NEFL, VSTM2L, DBX1, PTPRS, SLC1A2, NNAT, TTBK1, MRPL9P1, PPFIA4, RTL5, PRSS3P2, ZMYM3, CDH4, ADD2, ARNT2, CDH20, FGD1, OR7E101P, C14orf132,
ECEL1, ROBO2, HRH3, DMRTC1B, SV2A, KIF3C, RPL10, PAX2, B4GALNT4, NYAP1, KLHL1, CPXM1, ADCYAP1R1, C1QL4, KIF21B, FAM171A2, DNAJB5, CASKIN1, MTCL3, MAGED2, CELSR3, ANKRD6, NLGN2, INSM1, OR4A11P,
L1CAM, CARMIL3, PABPC1L2B, CDKN1C, CSRNP3, GREB1, TUBB, PCDHGB6, ANKRD13B, CLCN4, SLC35F1, ABAT, AC104131.1, SORCS3, TMEFF1, BOC, ZBTB12, KRTAP10-7, SNAP25, GRM2, AC009336.19, TCEAL7, IRX5, TH, CASTOR3P

Transcription factor: SCRT2 (scratch family transcriptional repressor 2)
